Organism: Homo sapiens
Source: miEAA, miRTarBase mature

microRNAs (21):
- hsa-miR-186-5p
- hsa-miR-4734
- hsa-miR-1301-3p
- hsa-miR-146a-3p
- hsa-miR-4433a-3p
- hsa-miR-484
- hsa-miR-4294
- hsa-miR-4749-5p
- hsa-miR-593-3p
- hsa-miR-665
- hsa-miR-339-5p
- hsa-miR-744-5p
- hsa-miR-3921
- hsa-miR-421
- hsa-miR-26b-5p
- hsa-miR-4787-5p
- hsa-miR-4653-5p
- hsa-miR-301b-5p
- hsa-miR-301a-5p
- hsa-miR-18a-3p
- hsa-miR-4706

microRNA set: SPECC1L
